Organism: Mus musculus
Source: Mouse Genome Informatics, Mammalian Phenotype annotations of single-gene genotypes

Genes whose perturbation gives this phenotype (6):
- Atg16l1 (autophagy related 16 like 1): Atg16l1<tm1a(EUCOMM)Wtsi>/Atg16l1<tm1a(EUCOMM)Wtsi>
- Cfap53 (cilia and flagella associated protein 53): Cfap53<em1(IMPC)Wtsi>/Cfap53<em1(IMPC)Wtsi>
- Gm5544 (predicted gene 5544): Gm5544<tm1a(KOMP)Wtsi>/Gm5544<tm1a(KOMP)Wtsi>
- Morc2a (microrchidia 2A): Morc2a<em1(IMPC)Wtsi>/Morc2a<em1(IMPC)Wtsi>
- Rpgrip1l (Rpgrip1-like): Rpgrip1l<tm1a(EUCOMM)Wtsi>/Rpgrip1l<tm1a(EUCOMM)Wtsi>
- B9d2 (B9 protein domain 2): B9d2<tm1a(EUCOMM)Wtsi>/B9d2<tm1a(EUCOMM)Wtsi>

Phenotype: abnormal intrathoracic topology of vagus nerve
abnormal position of the vagus nerve in the intrathoracic region
Identifier: MP:0013830
Synonyms: abnormal intrathoracic position of vagus nerve
Parent terms: is a abnormal vagus nerve topology
